Organism: Nakaseomyces glabratus CBS 138
Source: Gene Ontology annotations
Aspect: biological process
Evidence codes: IEA electronic annotation

Genes annotated directly: acts upstream of or within, IEA (7):
- CAGL0C01221g
- CAGL0G09669g
- CAGL0K01045g
- CAGL0K08888g
- CAGL0L02915g
- GCN3 (translation initiation factor eIF2B subunit alpha)
- TIF34 (translation initiation factor eIF3 subunit i)

Further genes annotated to more specific terms (1):
CAGL0B01837g

GO term: cytoplasmic translational initiation
The process preceding formation of the peptide bond between the first two amino acids of a protein in the cytoplasm. This includes the formation of a complex of the ribosome, mRNA or circRNA, and an initiation complex that contains the first aminoacyl-tRNA.
Identifier: GO:0002183
Parent terms: is a translational initiation; part of cytoplasmic translation
Child terms with annotated genes: formation of translation preinitiation complex (1)
